ADPRH
Homo sapiens, miEAA, miRTarBase mature

microRNAs (27):
hsa-miR-3921, hsa-miR-124-3p, hsa-miR-3660, hsa-miR-6817-3p, hsa-miR-6719-3p, hsa-miR-7110-3p, hsa-miR-4526, hsa-miR-6809-3p, hsa-miR-942-5p, hsa-miR-4753-3p, hsa-miR-4287, hsa-miR-4653-5p, hsa-miR-301a-5p, hsa-miR-6749-3p, hsa-miR-6730-3p, hsa-miR-301b-5p, hsa-miR-130b-5p, hsa-miR-4685-3p, hsa-miR-5088-3p, hsa-miR-6873-3p, hsa-miR-6833-3p, hsa-miR-4793-5p, hsa-miR-146a-3p, hsa-miR-3191-5p, hsa-miR-4768-5p,
hsa-miR-6870-3p, hsa-miR-5196-3p
